microRNA set: diet induced thermogenesis (GO:0002024)
Species: Mus musculus
Database: miEAA, GO Annotations indirect mature

microRNAs (20):
- mmu-miR-129-5p
- mmu-miR-133a-3p
- mmu-miR-146a-5p
- mmu-miR-17-5p
- mmu-miR-182-5p
- mmu-miR-1947-5p
- mmu-miR-199a-3p
- mmu-miR-199a-5p
- mmu-miR-27a-3p
- mmu-miR-27b-3p
- mmu-miR-377-3p
- mmu-miR-466f-3p
- mmu-miR-466q
- mmu-miR-467f
- mmu-miR-511-5p
- mmu-miR-669c-3p
- mmu-miR-6902-3p
- mmu-miR-6908-3p
- mmu-miR-694
- mmu-miR-96-5p
